Gene class: Elevated expression in epididymis (tissue)
Species: Homo sapiens
Database: Human Protein Atlas

Genes (313):
- PCCA: (tissue enhanced, 206.3 nTPM)
- PATE2: (tissue enriched, 425.2 nTPM)
- DEFB112: (tissue enriched, 23.2 nTPM)
- HDC: (tissue enhanced, 43.4 nTPM)
- DEFB121: (tissue enriched, 2453.5 nTPM)
- NXPE2: (group enriched, 23.8 nTPM)
- DEFB131B: (tissue enriched, 57.2 nTPM)
- SLC15A2: (tissue enhanced, 37.0 nTPM)
- PRR23D1: (tissue enriched, 175.9 nTPM)
- SCGB2A1 (secretoglobin family 2A member 1): (group enriched, 1293.8 nTPM)
- BLACAT1: (tissue enhanced, 3.7 nTPM)
- EGR2: (tissue enhanced, 56.3 nTPM)
- PROKR1: (tissue enhanced, 3.3 nTPM)
- SMIM24 (small integral membrane protein 24): (group enriched, 1491.1 nTPM)
- DNAJC5G: (group enriched, 44.2 nTPM)
- PRDM9: (group enriched, 1.5 nTPM)
- GOLGA8O: (tissue enhanced, 14.8 nTPM)
- GPR137C: (group enriched, 7.3 nTPM)
- DEFB126: (tissue enriched, 1210.1 nTPM)
- PMFBP1: (tissue enhanced, 12.7 nTPM)
- SEC14L6: (tissue enhanced, 13.8 nTPM)
- HOXB3: (tissue enhanced, 66.6 nTPM)
- FCGR1A: (tissue enhanced, 95.0 nTPM)
- TRAJ38: (group enriched, 11.7 nTPM)
- SLC22A11: (group enriched, 10.0 nTPM)
- DEFB105A: (tissue enriched, 1166.0 nTPM)
- SLC1A1: (tissue enhanced, 42.5 nTPM)
- WFDC11: (tissue enriched, 88.7 nTPM)
- ADAM28: (group enriched, 336.5 nTPM)
- NPC2 (NPC intracellular cholesterol transporter 2): (tissue enriched, 15839.4 nTPM)
- QPCT: (tissue enhanced, 98.2 nTPM)
- FOXP3: (tissue enhanced, 4.9 nTPM)
- RABL2B: (tissue enhanced, 84.8 nTPM)
- DEFB135: (tissue enriched, 53.4 nTPM)
- MAGEB4: (group enriched, 25.7 nTPM)
- DEFB110: (tissue enriched, 820.7 nTPM)
- RNASE12: (tissue enriched, 656.9 nTPM)
- SLC16A12: (tissue enhanced, 48.8 nTPM)
- ACOXL: (tissue enhanced, 6.8 nTPM)
- RNASE9: (tissue enriched, 93.0 nTPM)
- PRY: (tissue enriched, 1.1 nTPM)
- PNMA6E: (tissue enhanced, 3.0 nTPM)
- HOXB8: (tissue enhanced, 45.4 nTPM)
- MFSD2A: (tissue enhanced, 92.1 nTPM)
- AP1S3: (tissue enhanced, 45.7 nTPM)
- HOXD8 (homeobox D8): (tissue enhanced, 94.1 nTPM)
- OVCH2: (group enriched, 177.4 nTPM)
- ANO3: (group enriched, 54.2 nTPM)
- WFDC13 (WAP four-disulfide core domain 13): (tissue enriched, 84.5 nTPM)
- GALNT12: (tissue enhanced, 70.6 nTPM)
- CRYBB1 (crystallin beta B1): (tissue enhanced, 9.1 nTPM)
- DEFB130A: (tissue enriched, 2.4 nTPM)
- METTL21C: (tissue enriched, 23.4 nTPM)
- SERTM2: (tissue enhanced, 39.4 nTPM)
- POU3F3: (group enriched, 30.6 nTPM)
- AGRP: (group enriched, 35.0 nTPM)
- ZC2HC1C: (tissue enhanced, 22.6 nTPM)
- ATP6V1C2: (tissue enhanced, 75.8 nTPM)
- SLC5A12: (tissue enhanced, 45.1 nTPM)
- ENAM: (tissue enhanced, 7.1 nTPM)
- LRATD1: (tissue enhanced, 30.4 nTPM)
- DEFB131A: (tissue enriched, 125.9 nTPM)
- KIAA1210: (group enriched, 39.4 nTPM)
- GPX6: (tissue enriched, 3.1 nTPM)
- ROS1: (group enriched, 55.3 nTPM)
- ARSG: (tissue enhanced, 28.6 nTPM)
- MYOCOS: (tissue enhanced, 3.5 nTPM)
- HOXB9 (homeobox B9): (tissue enhanced, 83.0 nTPM)
- PIK3C2G: (tissue enhanced, 15.7 nTPM)
- ENSG00000274175: (group enriched, 5.7 nTPM)
- STK26: (tissue enhanced, 53.1 nTPM)
- DEFB123: (group enriched, 149.9 nTPM)
- DEFB114: (tissue enriched, 49.7 nTPM)
- SIM1: (tissue enhanced, 2.7 nTPM)
- HOXD1 (homeobox D1): (tissue enhanced, 7.1 nTPM)
- LRRC3C: (tissue enhanced, 1.0 nTPM)
- ZNF705D: (tissue enriched, 3.1 nTPM)
- ANO1: (tissue enhanced, 81.3 nTPM)
- GRB14: (tissue enhanced, 23.8 nTPM)
- SPINT4: (tissue enriched, 263.2 nTPM)
- DEFB129: (tissue enriched, 1833.2 nTPM)
- CRACDL: (tissue enhanced, 29.9 nTPM)
- AGBL3: (tissue enhanced, 7.4 nTPM)
- SPACA9: (group enriched, 69.8 nTPM)
- RNASE13: (tissue enriched, 289.8 nTPM)
- SERPINA2 (serpin family A member 2 (gene/pseudogene)): (tissue enriched, 101.0 nTPM)
- DNAH8: (tissue enhanced, 2.4 nTPM)
- PAM: (tissue enhanced, 691.0 nTPM)
- ENSG00000279983: (tissue enhanced, 1.6 nTPM)
- GRAMD2A: (tissue enhanced, 33.9 nTPM)
- ELSPBP1: (tissue enriched, 2669.4 nTPM)
- SPATA31C2: (group enriched, 21.7 nTPM)
- NXF2: (tissue enhanced, 14.3 nTPM)
- TRDV2: (tissue enhanced, 1.1 nTPM)
- KCNMB2: (tissue enhanced, 33.4 nTPM)
- DEFB130B: (tissue enriched, 2.4 nTPM)
- TFAP2B: (tissue enhanced, 31.4 nTPM)
- SRD5A2: (group enriched, 22.2 nTPM)
- TXK: (tissue enhanced, 7.9 nTPM)
- MSH4: (tissue enhanced, 1.7 nTPM)
- PEMT: (tissue enhanced, 156.9 nTPM)
- RAB40A: (tissue enhanced, 7.6 nTPM)
- EPPIN-WFDC6: (group enriched, 60.2 nTPM)
- DAPL1: (tissue enhanced, 185.8 nTPM)
- PEBP4: (tissue enhanced, 361.1 nTPM)
- KCNIP1: (group enriched, 20.4 nTPM)
- OR7A5: (tissue enhanced, 4.2 nTPM)
- WFDC10B: (tissue enhanced, 25.6 nTPM)
- GDF9 (growth differentiation factor 9): (tissue enhanced, 3.4 nTPM)
- ACSL5 (acyl-CoA synthetase long chain family member 5): (tissue enhanced, 211.6 nTPM)
- LCN8: (tissue enriched, 79.3 nTPM)
- ADAM7: (tissue enriched, 3519.1 nTPM)
- P2RX2: (tissue enhanced, 20.6 nTPM)
- ADCY8: (group enriched, 21.5 nTPM)
- IGHV2OR16-5: (group enriched, 4.5 nTPM)
- PGAP2: (tissue enriched, 204.2 nTPM)
- LONRF2: (tissue enhanced, 39.8 nTPM)
- EDDM3A: (tissue enriched, 600.6 nTPM)
- VPREB3: (tissue enhanced, 48.5 nTPM)
- MMP21: (tissue enriched, 50.9 nTPM)
- TMEM64 (transmembrane protein 64): (tissue enriched, 136.8 nTPM)
- CPLX2 (complexin 2): (group enriched, 121.4 nTPM)
- SPINK13: (tissue enriched, 310.2 nTPM)
- DEFB128: (tissue enriched, 1124.9 nTPM)
- DEFB104A: (tissue enriched, 1228.6 nTPM)
- DEFB113: (tissue enriched, 44.6 nTPM)
- USP51: (tissue enriched, 46.7 nTPM)
- EME1: (tissue enhanced, 6.0 nTPM)
- DNAJC10: (tissue enhanced, 107.6 nTPM)
- DUOX1: (tissue enhanced, 77.7 nTPM)
- MAGEB3: (group enriched, 16.7 nTPM)
- DEFB127: (tissue enriched, 1016.3 nTPM)
- SPAG11A: (tissue enriched, 4487.2 nTPM)
- LCN12: (tissue enriched, 75.0 nTPM)
- CDK15: (group enriched, 14.4 nTPM)
- SLC38A11: (tissue enhanced, 30.4 nTPM)
- DEFB107B: (tissue enriched, 501.4 nTPM)
- SLC30A3: (group enriched, 64.6 nTPM)
- ITGA2B: (tissue enhanced, 10.1 nTPM)
- RCN1 (reticulocalbin 1): (tissue enriched, 623.3 nTPM)
- PNPLA5: (tissue enhanced, 1.6 nTPM)
- ENSG00000285547: (tissue enriched, 1.2 nTPM)
- DEFB109B: (tissue enriched, 14.9 nTPM)
- MAP7D2 (MAP7 domain containing 2): (tissue enhanced, 34.4 nTPM)
- PLA1A: (tissue enhanced, 130.6 nTPM)
- SLC16A6: (tissue enhanced, 30.9 nTPM)
- VWDE: (tissue enhanced, 3.8 nTPM)
- WFDC9: (tissue enriched, 933.0 nTPM)
- NPFF: (tissue enriched, 1489.7 nTPM)
- LCN6: (tissue enriched, 1493.0 nTPM)
- DEFB105B: (tissue enriched, 473.2 nTPM)
- HOXC8: (tissue enhanced, 14.6 nTPM)
- ZNF189: (tissue enhanced, 79.2 nTPM)
- TRBV7-2: (group enriched, 33.2 nTPM)
- SPAG11B: (tissue enriched, 1188.1 nTPM)
- GLOD5: (group enriched, 5.5 nTPM)
- LCP1: (tissue enhanced, 380.4 nTPM)
- PNP: (tissue enhanced, 551.4 nTPM)
- HOXB7: (tissue enriched, 127.6 nTPM)
- DRICH1: (tissue enhanced, 16.0 nTPM)
- SCGB1D4: (group enriched, 41.2 nTPM)
- CD52: (tissue enriched, 34113.9 nTPM)
- SPINT3: (group enriched, 4.5 nTPM)
- PKHD1: (group enriched, 4.5 nTPM)
- LIPI: (tissue enriched, 395.8 nTPM)
- TEDDM1: (tissue enriched, 543.7 nTPM)
- PXYLP1: (tissue enhanced, 139.9 nTPM)
- DEFB108B: (tissue enriched, 12.1 nTPM)
- PNMA3: (group enriched, 46.3 nTPM)
- TMEM150C (transmembrane protein 150C): (tissue enhanced, 127.4 nTPM)
- DEFB118: (tissue enriched, 935.8 nTPM)
- MAGEA11: (tissue enriched, 19.9 nTPM)
- DCAF12L1: (tissue enhanced, 4.6 nTPM)
- CLCN5: (group enriched, 22.3 nTPM)
- PRAF2: (tissue enhanced, 154.3 nTPM)
- CLPSL2: (tissue enriched, 501.4 nTPM)
- SCUBE2: (tissue enhanced, 46.0 nTPM)
- LHFPL5: (tissue enhanced, 11.6 nTPM)
- MAS1L: (tissue enhanced, 1.8 nTPM)
- ALX1: (tissue enhanced, 3.7 nTPM)
- CST9L: (group enriched, 24.9 nTPM)
- TRAJ39: (tissue enhanced, 23.0 nTPM)
- NLRP11: (tissue enhanced, 1.1 nTPM)
- CTNNA2: (group enriched, 63.3 nTPM)
- DACH2: (tissue enhanced, 3.5 nTPM)
- MAGEH1: (tissue enriched, 487.2 nTPM)
- PAGE4: (group enriched, 822.3 nTPM)
- MGAM: (tissue enhanced, 24.1 nTPM)
- CAPN6: (group enriched, 200.9 nTPM)
- VRTN: (tissue enhanced, 1.4 nTPM)
- LY6L: (group enriched, 5.8 nTPM)
- GOLGA8Q: (tissue enhanced, 15.7 nTPM)
- TP53TG3B: (tissue enriched, 4.1 nTPM)
- NUP62CL: (tissue enhanced, 16.3 nTPM)
- PAX2: (group enriched, 28.0 nTPM)
- TRPM5 (transient receptor potential cation channel subfamily M member 5): (tissue enhanced, 1.6 nTPM)
- CLPSL1: (group enriched, 572.6 nTPM)
- TMT1B: (tissue enhanced, 126.1 nTPM)
- GOLGA7B: (tissue enhanced, 22.1 nTPM)
- ABCB5: (tissue enriched, 25.7 nTPM)
- ARHGAP40: (group enriched, 33.6 nTPM)
- TP53TG3D: (tissue enhanced, 4.0 nTPM)
- RCN2: (tissue enhanced, 303.6 nTPM)
- SPINK2: (tissue enriched, 4955.9 nTPM)
- KLHL8: (tissue enhanced, 57.1 nTPM)
- SARDH: (group enriched, 39.2 nTPM)
- COL13A1: (tissue enhanced, 18.8 nTPM)
- FREM1: (tissue enhanced, 34.4 nTPM)
- CPNE7: (tissue enhanced, 18.2 nTPM)
- WFDC6: (tissue enriched, 210.1 nTPM)
- ENSG00000273088: (tissue enhanced, 1.4 nTPM)
- SMIM10L2A: (group enriched, 13.6 nTPM)
- AK8: (tissue enhanced, 18.2 nTPM)
- CRISP1: (tissue enriched, 1486.0 nTPM)
- STX19: (tissue enhanced, 15.4 nTPM)
- CBLN4: (tissue enhanced, 8.3 nTPM)
- LCN10: (tissue enhanced, 30.5 nTPM)
- HOXA5 (homeobox A5): (tissue enhanced, 46.2 nTPM)
- WFDC8: (tissue enriched, 387.3 nTPM)
- HOXD3: (tissue enhanced, 39.4 nTPM)
- ENSG00000259060: (tissue enriched, 3.5 nTPM)
- AFF2: (tissue enhanced, 11.2 nTPM)
- SLC50A1 (solute carrier family 50 member 1): (tissue enhanced, 95.6 nTPM)
- SPADH: (tissue enriched, 111.6 nTPM)
- BSPH1: (tissue enriched, 361.3 nTPM)
- EMX2: (tissue enhanced, 98.5 nTPM)
- AMOT: (tissue enhanced, 137.7 nTPM)
- WNK3: (tissue enhanced, 11.1 nTPM)
- EMILIN3 (elastin microfibril interfacer 3): (tissue enriched, 50.6 nTPM)
- KRT74: (group enriched, 5.3 nTPM)
- HOXD4: (tissue enhanced, 26.4 nTPM)
- DEFB107A: (tissue enriched, 131.9 nTPM)
- RNF183: (tissue enhanced, 15.3 nTPM)
- EDDM3B: (tissue enriched, 2419.9 nTPM)
- TP53TG3: (group enriched, 6.5 nTPM)
- DEFB106A: (tissue enriched, 2870.7 nTPM)
- TEX30: (group enriched, 67.3 nTPM)
- MGAT4C: (tissue enhanced, 4.4 nTPM)
- LOXHD1: (tissue enhanced, 6.8 nTPM)
- ENPP5: (tissue enriched, 230.1 nTPM)
- CRYBA4: (group enriched, 1.4 nTPM)
- SEMA4A: (tissue enhanced, 48.4 nTPM)
- ASIP: (group enriched, 11.5 nTPM)
- DEFB119: (tissue enriched, 1809.3 nTPM)
- ECM1 (extracellular matrix protein 1): (tissue enhanced, 457.0 nTPM)
- FBXO16: (tissue enhanced, 17.3 nTPM)
- DEFB134: (tissue enriched, 23.7 nTPM)
- GPX5: (tissue enriched, 8.7 nTPM)
- WFDC10A: (tissue enriched, 271.3 nTPM)
- DEFB136: (tissue enriched, 1.1 nTPM)
- CCNB3: (group enriched, 4.5 nTPM)
- SAXO2: (group enriched, 16.7 nTPM)
- FADS6: (tissue enhanced, 16.9 nTPM)
- TDRD5: (tissue enhanced, 6.2 nTPM)
- LEMD1: (group enriched, 14.0 nTPM)
- PRRG3: (tissue enhanced, 7.0 nTPM)
- RFPL4A: (tissue enhanced, 1.5 nTPM)
- TAS1R3: (group enriched, 11.5 nTPM)
- ZNF705A: (tissue enhanced, 2.2 nTPM)
- DCSTAMP: (tissue enhanced, 1.8 nTPM)
- NXF2B (nuclear RNA export factor 2B): (group enriched, 14.3 nTPM)
- AP1S2: (tissue enriched, 621.5 nTPM)
- EPPIN (epididymal peptidase inhibitor): (tissue enriched, 309.3 nTPM)
- CCN6: (tissue enhanced, 9.6 nTPM)
- DEFB125 (defensin beta 125): (group enriched, 1.4 nTPM)
- MYO3B: (tissue enhanced, 13.3 nTPM)
- HOXB5: (tissue enhanced, 17.4 nTPM)
- CDY2A: (group enriched, 1.0 nTPM)
- RBM11: (tissue enriched, 42.7 nTPM)
- LRCOL1: (tissue enriched, 47.3 nTPM)
- RNASE11: (tissue enriched, 622.3 nTPM)
- CST11: (tissue enriched, 198.7 nTPM)
- ZNF185: (tissue enhanced, 310.5 nTPM)
- PJA1: (tissue enhanced, 151.0 nTPM)
- TP53TG3F: (group enriched, 9.9 nTPM)
- ADGRG2: (tissue enriched, 1159.4 nTPM)
- PATE3: (tissue enriched, 149.3 nTPM)
- SEC14L2: (tissue enhanced, 81.2 nTPM)
- MC5R: (tissue enhanced, 2.5 nTPM)
- PLEKHG7 (pleckstrin homology and RhoGEF domain containing G7): (tissue enhanced, 1.8 nTPM)
- ARMCX2: (tissue enhanced, 146.2 nTPM)
- GULP1: (tissue enhanced, 77.9 nTPM)
- CER1: (tissue enhanced, 1.0 nTPM)
- FAM178B: (group enriched, 5.2 nTPM)
- TRDV3: (group enriched, 11.8 nTPM)
- LRRC49: (tissue enhanced, 28.0 nTPM)
- CES5A: (tissue enriched, 63.7 nTPM)
- EPCIP: (tissue enhanced, 7.9 nTPM)
- HOXB6: (tissue enhanced, 38.0 nTPM)
- CITED1: (tissue enriched, 1389.4 nTPM)
- DEFB115: (tissue enriched, 1.0 nTPM)
- AKR1C8: (group enriched, 2.8 nTPM)
- SPATS1: (group enriched, 5.5 nTPM)
- PATE1: (tissue enriched, 1764.3 nTPM)
- FAR2: (tissue enhanced, 18.1 nTPM)
- DCAF12L2: (tissue enhanced, 20.2 nTPM)
- EDDM13: (tissue enriched, 93.2 nTPM)
- DEFB132: (tissue enriched, 256.0 nTPM)
- TRAJ22: (group enriched, 3.8 nTPM)
- TRAJ20: (group enriched, 8.2 nTPM)
- MUC15: (tissue enriched, 1841.3 nTPM)
- OR2H2: (tissue enhanced, 4.5 nTPM)
- TP53TG3E: (group enriched, 2.9 nTPM)
- SRMS: (tissue enhanced, 2.0 nTPM)
- BASP1: (tissue enhanced, 286.2 nTPM)
- RNF186: (tissue enhanced, 63.5 nTPM)
- BRS3: (tissue enriched, 24.3 nTPM)
- COL2A1: (group enriched, 18.0 nTPM)
- BMX (BMX non-receptor tyrosine kinase): (tissue enriched, 96.9 nTPM)
- DEFB106B: (tissue enriched, 37.6 nTPM)
- ENSG00000290184: (tissue enhanced, 1.8 nTPM)
- MCOLN3: (group enriched, 13.3 nTPM)
- ATP13A4: (tissue enhanced, 61.0 nTPM)
